Organism: Danio rerio
Source: Alliance of Genome Resources disease annotations
Evidence codes: IEA electronic annotation

Associated genes (31):
- bdnf (brain derived neurotrophic factor): marker via orthology, IEA based on BDNF (Hsa)
- cldn1 (claudin 1): implicated via orthology, IEA based on CLDN1 (Hsa)
- dsg2.1 (desmoglein 2, tandem duplicate 1): implicated via orthology, IEA based on Dsg4 (Rno)
- dsg2l (desmoglein 2 like): implicated via orthology, IEA based on Dsg4 (Rno)
- esr2a (estrogen receptor 2a): implicated via orthology, IEA based on ESR2 (Hsa)
- esr2b (estrogen receptor 2b): implicated via orthology, IEA based on ESR2 (Hsa)
- foxn1 (forkhead box N1): implicated via orthology, IEA based on FOXN1 (Hsa)
- igf1 (insulin like growth factor 1): marker via orthology, IEA based on IGF1 (Hsa)
- krt5 (keratin 5): implicated via orthology, IEA based on Krt71 (Rno)
- krt8 (keratin 8): implicated via orthology, IEA based on Krt71 (Rno)
- mhc1uba (major histocompatibility complex class I UBA): implicated via orthology, IEA based on HLA-B (Hsa)
- mhc1uma (major histocompatibility complex class I UMA): implicated via orthology, IEA based on HLA-B (Hsa)
- mhc1zba (major histocompatibility complex class I ZBA): implicated via orthology, IEA based on HLA-B (Hsa)
- mhc1zca (major histocompatibility complex class I ZCA): implicated via orthology, IEA based on HLA-B (Hsa)
- mhc1zda (major histocompatibility complex class I ZDA): implicated via orthology, IEA based on HLA-B (Hsa)
- mhc1zea (major histocompatibility complex class I ZEA): implicated via orthology, IEA based on HLA-B (Hsa)
- mhc1zfa (major histocompatibility complex class I ZFA): implicated via orthology, IEA based on HLA-B (Hsa)
- mhc1zja (major histocompatibility complex class I ZJA): implicated via orthology, IEA based on HLA-B (Hsa)
- odc1 (ornithine decarboxylase 1): implicated via orthology, IEA based on ODC1 (Hsa)
- prss60.1 (serine protease 60.1): implicated via orthology, IEA based on Prss8 (Rno)
- prss60.2 (serine protease 60.2): implicated via orthology, IEA based on Prss8 (Rno)
- prss60.3 (serine protease 60.3): implicated via orthology, IEA based on Prss8 (Rno)
- si:ch73-182e20.4 (si:ch73-182e20.4): implicated via orthology, IEA based on Prss8 (Rno)
- si:dkey-97m3.1 (si:dkey-97m3.1): implicated via orthology, IEA based on Far2 (Mmu)
- srebf1 (sterol regulatory element binding transcription factor 1): implicated via orthology, IEA based on SREBF1 (Hsa)
- tpmt.1 (thiopurine S-methyltransferase, tandem duplicate 1): implicated via orthology, IEA based on TPMT (Hsa)
- tpmt.2 (thiopurine S-methyltransferase, tandem duplicate 2): implicated via orthology, IEA based on TPMT (Hsa)
- vdra (vitamin D receptor a): implicated via orthology, IEA based on VDR (Hsa)
- vdrb (vitamin D receptor b): implicated via orthology, IEA based on VDR (Hsa)
- zgc:158846 (zgc:158846): implicated via orthology, IEA based on Krt71 (Rno)
- zpr1 (ZPR1 zinc finger): implicated via orthology, IEA based on ZPR1 (Hsa)

Further genes annotated to more specific terms (57):
- ahsgb (alpha 2-HS glycoprotein b)
- alx4a (ALX homeobox 4a)
- alx4b (ALX homeobox 4b)
- antxr1a (ANTXR cell adhesion molecule 1a)
- antxr1b (ANTXR cell adhesion molecule 1b)
- antxr1c (ANTXR cell adhesion molecule 1c)
- antxr1d (ANTXR cell adhesion molecule 1d)
- ar (androgen receptor)
- cd28 (CD28 molecule)
- cyt1 (type I cytokeratin, enveloping layer)
- cyt1l (type I cytokeratin, enveloping layer, like)
- dcaf17 (ddb1 and cul4 associated factor 17)
- dnmt1 (DNA methyltransferase 1)
- ednraa (endothelin receptor type Aa)
- ednrab (endothelin receptor type Ab)
- ehmt2 (euchromatic histone lysine methyltransferase 2)
- gja1a (gap junction protein alpha 1a)
- gja1b (gap junction protein alpha 1b)
- hdac1 (histone deacetylase 1)
- hdac7a (histone deacetylase 7a)
- hdac7b (histone deacetylase 7b)
- htra1a (HtrA serine peptidase 1a)
- htra1b (HtrA serine peptidase 1b)
- il1fma (interleukin-1 family member A)
- il4 (interleukin 4)
- kdm1a (lysine demethylase 1a)
- kdm4aa (lysine demethylase 4A a)
- kdm4ab (lysine demethylase 4A b)
- kdm4b (lysine demethylase 4B)
- kdm4c (lysine demethylase 4C)
- kdm5a (lysine demethylase 5A)
- krt17 (keratin 17)
- krt91 (keratin 91)
- krt92 (keratin 92)
- krt96 (keratin 96)
- krt97 (keratin 97)
- lipia (lipase Ia)
- lipib (lipase Ib)
- lss (lanosterol synthase (2,3-oxidosqualene-lanosterol cyclase))
- mbtps2 (membrane-bound transcription factor peptidase, site 2)
- mhc2d8.45b1 (major histocompatibility complex class II d8.45b1)
- mhc2daa (major histocompatibility complex class II DAA gene)
- mhc2dab (major histocompatibility complex class II DAB gene)
- mhc2dbb (major histocompatibility complex class II DBB gene)
- mhc2dcb (major histocompatibility complex class II DCB gene)
- mhc2dga (major histocompatibility complex class II DGA gene)
- mhc2dgb (major histocompatibility complex class II DGB gene)
- mxa (myxovirus (influenza) resistance A)
- mxb (myxovirus (influenza) resistance B)
- ppp1cb (protein phosphatase 1, catalytic subunit, beta isozyme)
- ppp1cbl (protein phosphatase 1, catalytic subunit, beta isoform, like)
- ptpn22 (protein tyrosine phosphatase non-receptor type 22)
- rbm28 (RNA binding motif protein 28)
- shoc2 (SHOC2 leucine rich repeat scaffold protein)
- si:busm1-194e12.8 (si:busm1-194e12.8)
- sox18 (SRY-box transcription factor 18)
- zgc:123107 (zgc:123107)

Disease: alopecia
A hypotrichosis that is characterized by a loss of hair from the head or body.
Identifier: DOID:987
Synonyms: AGA1; alopecia cicatrisata; alopecia cicatrisatas; androgenetic alopecia 1; Baldness; Female Pattern Baldness
Parent terms: is a hypotrichosis; is a Anatomical Pathological Conditions
Child terms with annotated genes: alopecia universalis (1); androgenic alopecia (1); mandibulofacial dysostosis with alopecia (2); atrichia with papular lesions (1); T-cell immunodeficiency, congenital alopecia, and nail dystrophy (1); autosomal recessive cerebral arteriopathy with subcortical infarcts and leukoencephalopathy 2 (2); alopecia-mental retardation syndrome (2); frontonasal dysplasia 2 (2); hypotrichosis 7 (2); dermatopathia pigmentosa reticularis (7); hypotrichosis-lymphedema-telangiectasia-renal defect syndrome (1); loose anagen hair syndrome (3); alopecia, neurologic defects, and endocrinopathy syndrome (1); GAPO syndrome (4); Woodhouse-Sakati syndrome (1); IFAP Syndrome (1); Alopecia Congenita Keratosis Palmoplantaris (2); alopecia areata (25)
